Organism: Gallus gallus
Source: Gene Ontology annotations
Aspect: biological process
Evidence codes: IEA electronic annotation; ISS sequence or structural similarity

Genes annotated directly (2):
- DOCK7 (dedicator of cytokinesis 7): involved in, IEA
- RAB10 (RAB10, member RAS oncogene family): involved in, ISS

GO term: establishment of neuroblast polarity
The specification and formation of the apicobasal polarity of a neuroblast cell, a progenitor of the central nervous system.
Identifier: GO:0045200
Synonyms: establishment of neuroblast cell polarity
Parent terms: is a establishment of cell polarity; is a establishment or maintenance of neuroblast polarity
